peroxisome biogenesis disorder 6B
Xenopus laevis, Alliance of Genome Resources disease annotations

A peroxisomal biogenesis disorder that is characterized by the overlapping phenotypes of neonatal adrenoleukodystrophy and infantile Refsum disease and that has material basis in compound heterozygous mutation in the PEX10 gene on chromosome 1p36.

Identifier: DOID:0081435
Synonyms: PBD6B
Parent terms: is a autosomal recessive disease; is a peroxisomal biogenesis disorder
Evidence codes: IEA electronic annotation

Associated genes (2):
- pex10.L (peroxisomal biogenesis factor 10 L homeolog): implicated via orthology, IEA based on PEX10 (Hsa)
- pex10.S (peroxisomal biogenesis factor 10 S homeolog): implicated via orthology, IEA based on PEX10 (Hsa)
